Homologous wasting disease
Homo sapiens, Enrichr library Rare Diseases AutoRIF ARCHS4 Predictions

Set type: genes associated with a disease
Resource: https://amp.pharm.mssm.edu/geneshot/

Genes (200):
ADA2, ADAM8, ADCY7, ADGRE2, ADGRE5, ADORA2A, AKNA, AMPD3, AOAH, AP5B1, APBB1IP, APOBR, APOL3, ARAP1, ARHGAP25, ARHGAP27, ARHGAP30, ARHGAP4, ARHGAP45, ARHGEF1, ARID5A, ARRB2, B2M, BCL3, C3AR1,
C5AR1, CASP1, CASP4, CCR1, CCR5, CD274, CD4, CD40, CD48, CD53, CD68, CD86, CDC42SE1, CORO1A, CSF2RB, CSK, CTSS, CTSZ, CYBA, CYTH1, CYTH4, DHX58, DOCK2, DOCK8, EFHD2,
EHD1, ELF4, EMILIN2, EPSTI1, EVI2B, FCER1G, FCGRT, FERMT3, FGR, FMNL1, GBP1, GBP2, GMIP, GPR132, GPSM3, GRN, HCK, HCLS1, HELZ2, HLA-A, HLA-B, HLA-DRB1, HLA-E, ICAM1, IFI30,
IFI35, IKZF1, IL10RA, IL17RA, IL4R, IL6R, IRF1, IRF5, IRF7, IRF9, ISG20, ITGAX, JAK3, LAPTM5, LCP1, LCP2, LGALS9, LILRA6, LILRB1, LILRB2, LILRB3, LILRB4, LITAF, LPXN, LRRC25,
LSP1, LYN, MAN2B1, MGAT1, MOB3A, MPEG1, MX2, MYD88, MYO1F, MYO1G, MYO9B, NCF1, NCF1B, NCF1C, NCF2, NCF4, NCKAP1L, NFKB1, NFKB2, NFKBIE, NINJ1, NLRC5, NOD2, OAS1, OAS2,
OGFR, OSCAR, PARP10, PARP12, PARP14, PARVG, PIK3AP1, PIK3CD, PIK3R5, PILRA, PLCB2, PLEKHO1, PLEKHO2, PPM1M, PPP1R18, PRKCD, PTAFR, PTK2B, PTPN6, PTPRC, RAC2, RAPGEF1, RASAL3, RASSF5, RELB,
RHOG, RIN3, RNF19B, RPS6KA1, RUNX3, SAMSN1, SASH3, SBNO2, SECTM1, SELPLG, SH3BP1, SIGLEC1, SIGLEC9, SIPA1, SLAMF1, SLAMF7, SLC15A3, SLC43A2, SMAP2, SOCS1, SPI1, SQOR, STAT5A, STAT6, STX11,
STXBP2, TAP1, TBXAS1, TCIRG1, TFEB, THEMIS2, TLR2, TLR8, TNFAIP2, TNFAIP8, TNFRSF14, TNFRSF1B, TNIP1, TRAF1, TRIM22, TRIM25, TYMP, TYROBP, UNC93B1, VASP, VAV1, VSIR, WAS, WIPF1, ZC3H12A
